positive regulation of dendritic spine maintenance
Canis lupus familiaris, Gene Ontology annotations

Any process that activates or increases the frequency, rate or extent of dendritic spine maintenance.

Identifier: GO:1902952
Synonyms: up regulation of dendritic spine maintenance; up-regulation of dendritic spine maintenance; upregulation of dendritic spine maintenance
Parent terms: is a positive regulation of cell projection organization; is a regulation of dendritic spine maintenance
Regulates: positively regulates dendritic spine maintenance
Aspect: biological process
Evidence codes: IEA electronic annotation

Genes annotated directly (1):
- INS (insulin): involved in, IEA
